microRNA set: macrophage apoptotic process (GO:0071888)
Species: Mus musculus
Database: miEAA, GO Annotations indirect mature

microRNAs (1):
- mmu-miR-541-5p
